D-arabitol catabolic process
Candida albicans SC5314, Gene Ontology annotations

The chemical reactions and pathways resulting in the breakdown of D-arabitol, the pentitol derived from arabinose or lyxose by reduction of the aldehyde group. The D enantiomer is present in lichens and mushrooms.

Identifier: GO:0051159
Synonyms: D-arabitol breakdown; D-arabitol catabolism; D-arabitol degradation
Parent terms: is a arabitol catabolic process
Aspect: biological process
Evidence codes: IMP mutant phenotype

Genes annotated directly (1):
- ARD (Ardp): acts upstream of or within, IMP PMID:7768790
